# Rho-activating G protein-coupled receptor signaling pathway

Organism: Xenopus tropicalis
Source: Gene Ontology annotations
Aspect: biological process
Evidence codes: IEA electronic annotation

A G protein-coupled receptor signaling pathway in which the signal is transmitted via the activation of Rho activity. Rho is a family of small (~21 kDa) signaling G proteins that include RhoA, Cdc42, and Rac1.

Genes annotated directly (1):
- adgrl3 (adhesion G protein-coupled receptor L3): acts upstream of or within, IEA

Identifier: GO:0160221
Parent terms: is a G protein-coupled receptor signaling pathway
